Organism: Homo sapiens
Source: DIANA-TarBase v9

Targets supported by CLASH (1):
NIPA2

Targets supported by HITS-CLIP (15):
- AMPD2 (adenosine monophosphate deaminase 2)
- ARL8A (ARF like GTPase 8A)
- CDH24 (cadherin 24)
- DMPK (DM1 protein kinase)
- EHMT2 (euchromatic histone lysine methyltransferase 2)
- FEN1 (flap structure-specific endonuclease 1)
- FGFR1 (fibroblast growth factor receptor 1)
- HNRNPM (heterogeneous nuclear ribonucleoprotein M)
- MYBL1 (MYB proto-oncogene like 1)
- PFDN1 (prefoldin subunit 1)
- RANBP3 (RAN binding protein 3)
- RNF20 (ring finger protein 20)
- SLC7A2 (solute carrier family 7 member 2)
- SMG5 (SMG5 nonsense mediated mRNA decay factor)
- SYT4 (synaptotagmin 4)

Targets supported by HITS-CLIP, PAR-CLIP (4):
RBM25, SFSWAP, SRRM2, TRIB1

Targets supported by PAR-CLIP (639):
GPRIN1, H1-2, ELOC, SIRT1, RPS6, ANKRD13B, TCF7L2, EFNB1, WRAP53, PHF8, EXT1, MTHFS, ZSCAN20, EIF4G1, SLTM, UBE2O, FLII, AHNAK, PRPF8, VIRMA, CCT6A, TULP4, AHSA1, JUN, STAG2,
KIF1C, MTOR, MED13L, FAT1, CKB, NCOA5, EPN1, TNKS, ACTB, SF1, HSP90AA1, ZNF197, RAD54L2, SCRIB, NDUFB10, ZBTB4, SIN3A, ENOPH1, LDB1, EEA1, AKAP12, VTI1A, RPA1, SLU7, RPL22L1,
SVIL, MYH9, SRSF4, HNRNPUL1, MFAP1, SLC39A14, FLNB, DHX15, RANGAP1, INTS1, KRI1, MGME1, RNF168, MYH14, ARHGAP29, DDX21, ZNF146, CEP85, CWC25, TMED5, SYNCRIP, MSX1, MSN, DDX47, PRPF4,
SYDE1, CENPB, UQCRQ, NOM1, MYO18A, TYMS, KHDRBS1, WDR13, CKAP4, NFAT5, NGDN, GOT1, DYNC2I1, PAK6, TCF20, LDOC1, INCENP, PRKCSH, PPP1R12A, TENT4B, CLTA, E2F3, TCF7, HNRNPAB, DDIT4,
SUPT5H, IST1, GNAI1, CNBP, TTK, DUS1L, IGSF9, ENSG00000282988, PHLDB2, GNL1, DNM2, BAZ1B, PRPF40A, CFDP1, B3GALNT1, H2AC11, CTCF, AP1B1, FBXO28, HCFC1, CRK, ATP1A1, ARHGEF12, ITGA6, SUPT6H,
NUCB1, NUSAP1, YY1, AKAP8, NR1D1, YWHAQ, ELOA, PPP1R15B, NAV2, NECTIN3, CFAP97, PSRC1, FERMT2, PLEKHH3, SON, STRN3, RPS6KB2, TMEM205, CREBBP, STK25, AGRN, GON4L, CALR, GNAI3, SPEG,
VGF, UHRF2, TNRC6C, HSP90AB1, MCM3, MDN1, TXLNG, PFKP, EIF4H, PCNP, CPD, SYMPK, BICDL1, CPSF6, IQSEC2, CDK6, NLRP2, RBM17, FBXL18, WNT16, MARCHF6, BACH2, ZCCHC7, ACTN4, CYB5B,
CDK11B, FAM32A, MBD3, KHNYN, H2AC17, EEF2, TRAFD1, STOML2, AARS1, THOC2, PPP2CA, MKLN1, SMU1, TRPV1, H2AC6, CALU, COPS2, DDX5, SF3A3, PLEC, RPS11, PALS1, DNAAF5, PNN, TMEM63B,
INTS13, BCL9L, CLUH, FN1, MAP7, ERP29, CCND1, STOX2, RERE, ANP32E, JMJD1C, GOLGB1, GOLPH3, CWC15, SLK, PPP3CB, TRIB2, UBN2, APLP2, SH3GL1, ARPC2, DSTYK, DNAJA1, SEC24C, IK,
PHKG2, DDOST, PLEKHM2, DICER1, GLOD4, MATR3, WNK2, SH3BP4, PRDM2, SETD2, SHANK3, ATF7, TPX2, PRRC2A, VCL, MAGOH, HNRNPDL, CHMP1A, GNAS, TRIM28, SOCS7, RBBP6, HGS, SART1, CSNK1D,
CANX, HTATSF1, ASB7, SCAF1, TCP1, ZC3H4, TOP1, UBR4, PKN1, NELFA, SHOC2, C6orf89, RPL15, LMNB2, HCN2, BLTP2, POLR1B, FYN, MAD2L1BP, FGFR1OP2, H2AC13, YKT6, EIF1AD, CDK12, PSMD7,
NUFIP2, YTHDC1, SLC3A2, SAP18, CLTC, WASF2, CEP55, NFE2L1, ZNF768, UBE2C, PDHB, TRIP10, RPL8, ODF2, TET3, ZBTB22, CCAR1, TNPO2, FER, MEX3C, IFT54, DNAJA3, DHX40, IP6K1, STK17B,
DOT1L, MLF1, PRNP, MANF, OTUD6B, HDGFL2, KRT8, ESRP1, SKI, WWTR1, EBNA1BP2, JUP, HNRNPL, SIPA1L1, KIF15, UBE2D3, LYSMD3, MED26, ALKBH5, VPS4A, SSRP1, KAT6A, CHD3, RTN4, HSPD1,
NRAS, CDC42BPA, R3HDM4, FLNC, FXR1, ACLY, SULF2, PLXNB2, PPP1R10, EXOSC10, MAST2, INPP5A, SRSF3, ZC3H13, NCOR2, SEPTIN11, HSP90B1, VCP, NOP56, ITGB4, PRRC2B, GTF2H1, ARHGAP35, LRRFIP2, WDR26,
ADAM19, RPRD2, DSP, COPE, SMC1A, AXIN2, HNRNPC, SLC2A1, TAB1, MTA2, LLGL1, DDR1, HP1BP3, FASN, MYL12A, NARS1, TSPYL2, BSDC1, TNRC18, BCL2L13, PSMD12, FBRS, DHPS, C1orf174, TCERG1,
LIMK1, BRIX1, MAPK1, RAN, DAB2IP, CDH3, HDAC1, H2AC12, ARL8B, ERC1, MBNL1, CCDC150, GTPBP1, ZBTB34, MRTFB, NAA25, ANP32A, ZFC3H1, THRAP3, SMTN, RAC1, NAA50, CARM1, FBXO42, TSTD1,
BAZ2A, SPEN, LRRC8D, AREG, TXNDC11, RNF216, NDE1, SH2D4A, KTN1, DDB1, NUMA1, HECTD1, SH3RF1, ELAVL1, PFKL, FTH1, SOX4, LTBP4, BAIAP2L1, CELF1, PNISR, SFPQ, PATL1, RDX, CAPN15,
LMAN2, CUL4A, NDUFV1, ATP6V1A, RETREG3, SPATA2, SF3B2, AP1S2, CENPF, XRCC6, GALNT2, RRBP1, TMEM131, ACIN1, LMNA, SMC5, HDGF, ENTREP1, ELFN2, PACSIN2, CASZ1, NMT1, THAP4, IFT57, ARHGEF25,
DNAJB6, NOL6, DNAJC25, MRPS16, ZNF367, RPL3, DCUN1D1, MFHAS1, MAP4K4, BMS1, FBXO3, MACROH2A1, PPP1R9B, SMARCA5, GSKIP, RC3H2, CLINT1, MYO9A, WWP2, DYNC1H1, RAB3A, RAB14, HNRNPR, CCDC124, PRPF31,
SPTBN1, UBFD1, DKK1, GIGYF1, ARHGAP5, UTP3, LRRC8A, PREPL, PSMC3, POR, ZBED6, SNRNP200, QKI, NUP98, MSL1, STMN1, MRFAP1, CCT3, CREBRF, MYC, RPS20, MAGI1, P4HB, DDX24, PRPF38A,
TSC22D2, TMED1, KIAA1191, PDCD10, TNFRSF12A, WBP2, GRINA, HUWE1, PRCC, MCM2, GOLGA4, OGA, CCT5, STAG1, CHORDC1, CALM3, TBC1D9B, RTF2, TAF12, TKT, ZBTB10, FLNA, KMT2A, ZNF267, VTA1,
SARS1, PLOD3, NACA, SETD1A, ENO1, ARL5B, KDM5A, ZZZ3, NAA40, RPL4, MT-ND4, PKM, ACTG1, AGO2, RRM1, CLEC2D, RPL27, CAMK2N1, POLR1E, TNS3, PHAX, CMIP, SDF4, ARF6, TRMT1,
CSDE1, CHMP4C, WIPF2, MCM6, DHX8, MYOF, RPLP1, PRRC2C, HIST2H2AA4, STAU1, FBRSL1, RHOA, BUD31, UBQLN4, OAS3, LTN1, MAU2, HNRNPU, PGD, PDRG1, CPSF1, TCF3, RPS4X, NSMF, CAMSAP2,
PDP2, ZNF608, PBX2, ENTREP3, LARP6, OTUD3, STK40, THOC1, ANLN, SAV1, YBX1, CUL5, ARCN1, TUBGCP4, ZNF107, GCLC, DAZAP1, RPS25, SEMA7A, PTPN1, PPP1CC, RPS3, PRMT5, LONP1, ERCC6L,
SPTAN1, BRK1, SZRD1, PDIA4, AGO3, SHANK1, HSBP1, PABIR1, ZNF317, ARGLU1, SNUPN, RMI1, MGA, ZNF644, KLC4, KCTD1, DUSP5, ACBD5, EMC1, PPTC7, TRAPPC10, USP5, NAA10, ARID1A, CSPP1,
TOPORS, ZNF254, DNAJC21, ANKRD17, ANP32B, HNRNPUL2, UBP1, FAM171A1, NOP2, PSMD2, EPC1, CREBZF, HAPSTR1, KIF1B

Targets supported by qCLASH (1):
C9orf78

microRNA: hsa-miR-3615
